# inositol-1,4,5,6-tetrakisphosphate 2-kinase activity

Organism: Arabidopsis thaliana
Source: Gene Ontology annotations
Aspect: molecular function
Evidence codes: IDA direct assay

Catalysis of the reaction: 1D-myo-inositol 1,4,5,6-tetrakisphosphate + ATP = 1D-myo-inositol 1,2,4,5,6-pentakisphosphate + ADP + H+.

Genes annotated directly (1):
- IPK1 (inositol-pentakisphosphate 2-kinase 1): enables, IDA PMID:16107538

Identifier: GO:0032942
Parent terms: is a inositol tetrakisphosphate kinase activity
